Organism: Homo sapiens
Source: Enrichr library PheWeb 2019
Set type: genes mapped to variants associated with a trait
Resource: http://pheweb.sph.umich.edu/

Genes (11):
ADGRE3 ANKH EED ESRRB FTO MCTP1 MTRNR2L1 OTULIN SLC6A15 SRGAP1 ZNF333

Gene set: Protein-calorie malnutrition
